endoplasmic reticulum calcium ion homeostasis
Caenorhabditis elegans, Gene Ontology annotations

Any process involved in the maintenance of an internal steady state of calcium ions within the endoplasmic reticulum of a cell or between the endoplasmic reticulum and its surroundings.

Identifier: GO:0032469
Synonyms: calcium ion homeostasis in endoplasmic reticulum; calcium ion homeostasis in ER; endoplasmic reticulum calcium ion concentration regulation; ER calcium ion concentration regulation; ER calcium ion homeostasis; regulation of calcium ion concentration in endoplasmic reticulum
Parent terms: is a intracellular calcium ion homeostasis
Child terms with annotated genes: negative regulation of endoplasmic reticulum calcium ion concentration (1)
Aspect: biological process
Evidence codes: IBA biological aspect of ancestor; IDA direct assay; IEA electronic annotation; IMP mutant phenotype

Genes annotated directly (5):
- crt-1 (Calreticulin): involved in, IMP PMID:32905769
- ccdc-47 (PAT complex subunit CCDC47): involved in, IEA
- F22B5.10 (Calcium load-activated calcium channel homolog): involved in, IDA PMID:27212239; IEA; IBA
- Y41E3.8 (Glycine Rich Secreted Protein): involved in, IBA
- ooc-3 (Chloride channel CLIC-like protein 1): involved in, IBA

Further genes annotated to more specific terms (1):
- Y92H12A.5 (tRNA (32-2'-O)-methyltransferase regulator THADA)
